Gene set: 17571080-SuppTable2b
Species: Homo sapiens
Database: Harmonizome dataset GeneSigDB Published Gene Signatures
Study: PMID:17571080
Link: http://genesigdb.org/genesigdb/signaturedetail.jsp?signatureId=17571080-SuppTable2b
Set type: PubMedID
Association: gene-PubMedID associations by PubMedID of publication reporting gene signature
Measurement: association by data aggregation

Genes (242):
ADGRE5, AK2, AKT1, ALCAM, AREG, ATF4, ATP5F1B, ATP5MF, ATP5MG, ATP5PB, ATP5PF, BARD1, BCL2, BCL2L2, BDKRB2, BEST1, BLK, BMP2, CALM1, CAMK2A, CASP8, CBFA2T3, CBFB, CCDC6, CCND1,
CCND2, CD34, CD37, CD40LG, CD52, CD72, CD82, CD99, CDC25A, CDH4, CDK2, CDK6, CDKN1C, CEBPA, CEBPD, CEBPE, CEBPG, CNPY3, COX4I1, COX5B, COX7A2, COX7B, COX7C, COX8A, COXFA4,
CSNK1A1, CSNK1G2, CSNK2B, CTSL, DDB2, DDIT3, DGKZ, DOK1, DUSP1, E2F1, EFNA1, EFNB1, EGR1, ELF1, ELF3, ELK4, EML1, EMP1, EPCAM, EPHA1, EPHA7, ERBB2, ERBB3, ERCC1, ESR1,
ETS2, ETV1, F2R, F3, FADD, FGFR1, FGR, FLNA, FLT3, FLT3LG, FOXN3, FOXO1, FYN, GADD45A, GAPDH, GATA1, GATA2, GDF15, GLI1, HCK, HHEX, HLF, HMGA1, HMGB2, HNRNPH2,
HPRT1, HUNK, ICAM1, ID2, IFNGR1, IGF1R, IGF2R, IL10, IL13, IL1A, ILK, INPP4B, IRF4, IRF8, ITGA6, ITGA9, ITGAL, ITGAV, ITGB1, ITGB2, ITK, ITPK1, JUND, KIT, KLF10,
LAG3, LCAT, LTBR, LYZ, MAFG, MAP2K5, MCL1, MDM4, MPL, MTNR1A, MYB, MYL2, NBL1, NDUFA1, NDUFA6, NDUFB7, NDUFC1, NDUFC2, NDUFS4, NDUFS5, NDUFV2, NFKB2, NFKBIA, NKTR, NME2,
NME3, NOP10, NOTCH4, NRG1, NXT2, PBX3, PCDH1, PDGFRB, PDK4, PEX6, PIGF, PIM1, PKD1, PLAU, PLAUR, PLEK, PLIN2, PML, POLA2, POLB, POU2AF1, PPP1CC, PPP2CA, PRKACA, PRKACB,
PRKAR1A, PRKAR2B, PRKCB, PRKCD, PTCH1, PTK7, PTPN12, PTPN7, PTPRK, RAB1A, RAB29, RAB4A, RAB5IF, RAD23B, RALB, RARB, RB1, RHOA, RHOB, RIPK3, RPA1, RPL10, RUNX3, SATB1, SDHA,
SDHB, SELP, SESN1, SKAP1, SOD2, SOX4, SPARC, STAT2, STAT5A, STK11, STK17A, TACSTD2, TAL1, TFAP4, THBS2, THPO, TK2, TM4SF1, TNFAIP3, TNFSF12, TP73, TTN, TXK, TYMP, UCP2,
UQCR11, UQCRC1, UQCRC2, UQCRFS1, USP8, VCAM1, VIM, VWF, WNT2, WT1, XRCC2, XRCC3, YWHAZ, ZFHX3, ZMYM2, ZNF133, ZNF91
